Organism: Homo sapiens
Source: Gene Ontology annotations
Aspect: molecular function
Evidence codes: IBA biological aspect of ancestor; IDA direct assay

Genes annotated directly (3):
- BRF2 (BRF2 general transcription factor IIIB subunit): enables, IDA PMID:26638071
- MAF1 (MAF1 negative regulator of RNA polymerase III): enables, IDA PMID:20233713
- MTOR (mechanistic target of rapamycin kinase): enables, IDA PMID:20233713

Genes annotated directly: enables, IBA (4):
BDP1 BRF1 SNAPC3 SNAPC4

Complexes and other annotated entities (2):
- SNAPc snRNA activating protein complex: enables, IDA PMID:9732265
- General transcription factor TFIII3B complex, BRF2 variant: enables, IDA PMID:28743884

GO term: RNA polymerase III type 3 promoter sequence-specific DNA binding
Binding to a sequence of DNA that is a part of a type 3 promoter that controls transcription by RNA polymerase III (Pol III). A type 3 Pol III promoter is composed of elements upstream of the transcription start site, including a TATA box. The human U6 snRNA gene has a type 3 promoter. Type 3 Pol III promoters have not been observed in S. cerevisiae.
Identifier: GO:0001006
Parent terms: is a RNA polymerase III cis-regulatory region sequence-specific DNA binding
